GO term: SUMO-ubiquitin ligase activity
Species: Danio rerio
Database: Gene Ontology annotations
Description: Isoenergetic transfer of SUMO from one protein to an existing ubiquitin chain via the reaction X-ubiquitin + Y-ubiquitin = Y-ubiquitin-ubiquitin + X, where both the X-ubiquitin and Y-ubiquitin-ubiquitin linkages are thioester bonds between the C-terminal glycine of ubiquitin and a sulfhydryl side group of a cysteine residue.
Identifier: GO:0140082
Parent terms: is a SUMO ligase activity
Aspect: molecular function
Evidence codes: TAS traceable author statement

Genes annotated directly (1):
- rnf4 (ring finger protein 4): enables, TAS (has input dnmt1; directly positively regulates DNA (cytosine-5-)-methyltransferase activity, acting on CpG substrates) PMID:29634367
